Pathway: Cilostazol Action Pathway
Species: Mus musculus
Database: SMPDB, Enrichment Map gene sets
Identifier: SMP0000263
Note: members projected from human orthologs

Genes (3):
- Pde4d (phosphodiesterase 4D, cAMP specific)
- Cyp2c50 (cytochrome P450, family 2, subfamily c, polypeptide 50)
- Cyp3a16 (cytochrome P450, family 3, subfamily a, polypeptide 16)
